# HID Syndrome

Organism: Homo sapiens
Source: Rat Genome Database disease ontology annotations
Evidence codes: EXP inferred from experiment; IAGP association of genotype and phenotype

Genes annotated directly (1):
- GJB2 (gap junction protein beta 2): EXP from CTD; IAGP from ClinVar; IAGP from OMIM; 36 more

Identifier: DOID:9008762
Synonyms: Hystrix-Like Ichthyosis with Deafness
Parent terms: is a sensorineural hearing loss; is a ichthyosis; is a syndrome
